GDP phosphatase activity
Candida albicans SC5314, Gene Ontology annotations

Catalysis of the reaction: GDP + H2O = GMP + phosphate.

Identifier: GO:0004382
Synonyms: guanosine diphosphatase activity; guanosine-diphosphatase activity
Parent terms: is a nucleoside diphosphate phosphatase activity
Aspect: molecular function
Evidence codes: IBA biological aspect of ancestor; IDA direct assay; IEA electronic annotation; IMP mutant phenotype

Genes annotated directly (2):
- CAALFM_C406230CA (apyrase): enables, IEA; IBA
- GDA1 (guanosine diphosphatase): enables, IMP PMID:12455990; IDA PMID:35175437; IBA
